# W.aa

Organism: Caenorhabditis elegans
Source: WormBase anatomy annotations

post-embryonic cell of pedigree W.aa

Genes expressed here (1):
- pag-3 (Zinc finger protein GFI1 homolog pag-3): WBPaper00002800

Identifier: WBbt:0007569
Parent terms: is a post-embryonic cell
